# tocopherol cyclase activity

Organism: Arabidopsis thaliana
Source: Gene Ontology annotations
Aspect: molecular function
Evidence codes: IBA biological aspect of ancestor; IDA direct assay; IEA electronic annotation; IMP mutant phenotype

Catalysis of the reactions: delta-tocopherol = 2-methyl-6-phytyl-1,4-benzene-1,4-diol, gamma-tocopherol = 2,3-dimethyl-6-phytylbenzene-1,4-diol. delta-tocotrienol = 6-geranylgeranyl-2-methylbenzene-1,4-diol gamma-tocotrienol, and = 6-geranylgeranyl-2,3-dimethylbenzene-1,4-diol.

Genes annotated directly (1):
- VTE1 (tocopherol cyclase, chloroplast / vitamin E deficient 1 (VTE1) / sucrose export defective 1 (SXD1)): enables, IDA PMID:12213958; IMP PMID:12913173; IEA; IBA

Identifier: GO:0009976
Parent terms: is a cyclase activity
